Organism: Rattus norvegicus
Source: miEAA, GO Annotations indirect mature

microRNAs (3):
rno-miR-29a-3p, rno-miR-29b-3p, rno-miR-29c-3p

microRNA set: negative regulation of skeletal muscle cell proliferation (GO:0014859)
